Neisseria meningitidis serogroup B: curated Gene Ontology annotations
Source: UniProt-GOA
Evidence codes: EXP inferred from experiment; IPI physical interaction; ISS sequence or structural similarity

protein binding (molecular function, GO:0005515)
- tbpB (Transferrin-binding protein B): enables, IPI with UniProtKB:P02787 PMID:22343719

cell outer membrane (cellular component, GO:0009279)
- nadA (Neisseria adhesin A): located in, ISS; located in, EXP PMID:15660996

cell surface (cellular component, GO:0009986)
- nadA: located in, ISS; located in, EXP PMID:20971901; located in, EXP PMID:12045242
- tbpB: located in, EXP PMID:8344530; located in, EXP PMID:27572441
